Organism: Homo sapiens
Source: Enrichr library DisGeNET
Set type: genes associated with a disease
Resource: https://www.disgenet.org

Genes (11):
- APOE (apolipoprotein E)
- ASIC1 (acid sensing ion channel subunit 1)
- CD200R1 (CD200 receptor 1)
- CD40LG (CD40 ligand)
- CD74 (CD74 molecule)
- CD86 (CD86 molecule)
- DDT (D-dopachrome tautomerase)
- ICOS (inducible T cell costimulator)
- IL21 (interleukin 21)
- IL21R (interleukin 21 receptor)
- MGAT5 (alpha-1,6-mannosylglycoprotein 6-beta-N-acetylglucosaminyltransferase)

Set: Progressive multiple sclerosis
